Organism: Homo sapiens
Source: Harmonizome dataset TargetScan Predicted Conserved microRNA Targets
Set type: microRNA
Association: target gene-microRNA associations predicted using conserved miRNA seed sequences
Measurement: association by computational motif search

Genes (50):
- KCNA5 (potassium voltage-gated channel subfamily A member 5)
- CSDE1 (cold shock domain containing E1)
- EBF1 (EBF transcription factor 1)
- TLX3 (T cell leukemia homeobox 3)
- HES1 (hes family bHLH transcription factor 1)
- PLEKHO2 (pleckstrin homology domain containing O2)
- RANBP10 (RAN binding protein 10)
- GGNBP2 (gametogenetin binding protein 2)
- MTUS2 (microtubule associated scaffold protein 2)
- ZNF395 (zinc finger protein 395)
- GPR88 (G protein-coupled receptor 88)
- FBXO34 (F-box protein 34)
- KPNB1 (karyopherin subunit beta 1)
- PDCD10 (programmed cell death 10)
- NACC1 (nucleus accumbens associated 1)
- ASCC2 (activating signal cointegrator 1 complex subunit 2)
- INHBB (inhibin subunit beta B)
- WDR26 (WD repeat domain 26)
- EDC3 (enhancer of mRNA decapping 3)
- PRP4K (pre-mRNA processing factor kinase PRP4K)
- USP31 (ubiquitin specific peptidase 31)
- IRF1 (interferon regulatory factor 1)
- ZBTB18 (zinc finger and BTB domain containing 18)
- RBM14 (RNA binding motif protein 14)
- CDH11 (cadherin 11)
- REPIN1 (replication initiator 1)
- ANK3 (ankyrin 3)
- DENND11 (DENN domain containing 11)
- MBOAT2 (membrane bound glycerophospholipid O-acyltransferase 2)
- SDCBP (syndecan binding protein)
- PHLDB1 (pleckstrin homology like domain family B member 1)
- THTPA (thiamine triphosphatase)
- MAEA (macrophage erythroblast attacher, E3 ubiquitin ligase)
- VANGL1 (VANGL planar cell polarity protein 1)
- SEC62 (SEC62 preprotein translocation factor)
- KLF13 (KLF transcription factor 13)
- TMEM132E (transmembrane protein 132E)
- SZRD1 (SUZ RNA binding domain containing 1)
- PPP1R16B (protein phosphatase 1 regulatory subunit 16B)
- FHIP2B (FHF complex subunit HOOK interacting protein 2B)
- SYT11 (synaptotagmin 11)
- SRGAP3 (SLIT-ROBO Rho GTPase activating protein 3)
- PHC2 (polyhomeotic homolog 2)
- PITPNM3 (PITPNM family member 3)
- ZNF618 (zinc finger protein 618)
- CLYBL (citramalyl-CoA lyase)
- DLG2 (discs large MAGUK scaffold protein 2)
- NUFIP2 (nuclear FMR1 interacting protein 2)
- MYO5A (myosin VA)
- TFAP2B (transcription factor AP-2 beta)

Gene set: hsa-miR-524-3p
Link: http://www.targetscan.org/cgi-bin/targetscan/vert_70/targetscan.cgi?mirg=hsa-miR-524-3p
